Organism: Homo sapiens
Source: Harmonizome dataset GEO Signatures of Differentially Expressed Genes for Diseases
Set type: disease perturbation
Association: gene-disease associations by differential expression of gene following disease perturbation
Measurement: gene expression by microarray

Increased expression (300):
TUG1, HGD, EXOSC10, GAA, H2AZ1, MINK1, YTHDF1, MAGEA6, KPNA2, MICB, DNAJC15, IMPDH2, PDLIM1, DAG1, MYH10, HYAL1, RAN, TGOLN2, LRRC40, EFHD2, NUSAP1, VPS26A, IGFBP7, TARS1, ESYT1,
GOT2, TGFBI, NR1D2, ARMCX6, IQGAP2, GPC3, ACTR1B, PBK, DDR1-DT, NSFL1C, KIF3C, POU4F1, STMN1, ITGAE, UNC50, CPNE1, GSDME, CDC23, GATAD2A, NXN, H2BC3, CAPZB, SNRPA, KIFC1, RPL34,
WBP1L, USP1, ITPR3, FOXRED2, TAF10, HIF1AN, NUP43, C1orf115, HIPK1, PPIC, RABL2A, EHBP1, KIAA0930, MAPK3, SPINT3, RELN, TESC, TOP2B, COMT, ANGEL2, PPP1CB, RYBP, ANXA3, ASPM, SAE1,
PIGT, PSMB1, NAP1L1, KARS1, RPS24, SNRPD3, RNASEH2A, DROSHA, SLC47A1, ANXA5, PYCR1, MAD2L1, LMNB2, ADSL, KANK3, CCNL1, RALGPS1, SAP30BP, FTSJ3, EIF3D, MMRN2, SEPHS2, CSE1L, HSP90AA1, EPS8L2,
PRR14, CNIH3, SIGMAR1, ATP6V1E1, TRPV1, PLEKHB2, PYGM, MVP, ZNF410, TMEM106C, GNAI3, HAT1, PPWD1, CDC20, RPLP0, DDX5, PPP4C, TRIM13, TMEM147, CSGALNACT2, GATAD1, NDUFAB1, GPR137B, PLK1, CRIPTO,
BECN1, TK1, APEH, EIF1AX, TMBIM6, RBM34, ANXA11, MAPRE1, HMGA1, ABCC6, PIP4K2B, HNRNPUL1, CRYAA, RPS13, LSM4, GYG1, ANXA9, CHMP3, LSM14A, CCT5, USP7, MAGEA3, ACOX1, TMEM51, A2M,
MORC4, ANXA4, DARS1, RCN2, RDX, GSK3B, MRPL58, ABCC10, ERGIC2, CYB5R3, ACTN4, LAMC1, NGRN, KLHL7, ACSL1, HYAL2, PHLDA1, SLC2A6, RNH1, TSTD2, YES1, COL9A3, GALNT1, DCPH1, SERPINE2,
PNPLA3, EZR, ABAT, EIF4A3, RUFY3, RAE1, FSCN1, CCT6B, PSMD6, RPS20, EPB41L2, CREG1, PCDHGA8, ZMYM4, NDUFA6, KIF20A, GRB2, ACTR1A, HMMR, PTPRF, EIF5, MSH2, GABARAPL3, MAPK10, GRN,
ZSWIM4, PON2, AKAP1, LPGAT1, HNRNPH1, ODAM, CA5A, SYF2, CDIPT, COL4A5, PSMC5, SRSF7, BUB3, POTEKP, AGPAT1, GLT8D1, ADAM5, TMCO1, MFHAS1, CSTF1, KIFBP, RAD23B, GIT2, HSPA4, SMARCA5,
MRPL39, MELK, TXNDC15, PPIF, RHOBTB1, COX4I1, SLC38A1, EHD2, CTSC, CIRBP, CYB5A, ZNF207, SERPINA1, ARL6IP1, MRPL40, MYO10, PLEK2, MAP2K3, ZMYND11, CCNB1, PTPN2, NUP85, TPM1, S100A6, ILF3,
DNAJA1, ZBED1, DNMT1, GSTT1, ANKMY2, MTNR1A, HMGB2, BZW2, ZIC4, LASP1, TAF2, SPATA20, CRELD2, NDUFB1, DENR, SMC6, GGT1, PGC, MCF2L, CRK, C1RL, TXN, DPP8, FBXO7, NUP153,
RCAN1, CADM1, TALDO1, ASF1B, LRPAP1, LYPLA2, SAP130, ANXA7, CERK, TOR1AIP1, TOP1, ZMPSTE24, SYNE2, CYFIP2, RXRA, NDFIP1, AREG, PRORP, RAD23A, CLCN3, ABCD3, CDK11A, IL32, COX7CP1, SDC1

Decreased expression (300):
EGR1, L3MBTL1, PTP4A3, FCN2, ARHGEF11, GSDMB, ITSN1, SHROOM2, ESRP1, TNFSF10, AGR2, RMND5B, EGLN3, TAF6L, RIN3, FABP1, TRIM62, ST6GAL1, PLA2G2A, CLN5, CD70, MAP2K4, EEF1B2, BCL11A, CAPN10,
RCAN3, ATG4B, SEPTIN6, SEMA3F, RPL22L1, CTDSPL, XYLB, ADGRG3, LOC100505650, OBSL1, U2AF2, ANGPTL7, SIRPG, ABCF2, NFYC, DEF6, CYLC1, IL1RN, PLSCR2, RNF126P1, CYP27A1, LPAR2, SCAP, RPS6, MTA2,
WNT2B, GRIN2C, SPSB3, TNFRSF25, APOM, HACL2, ZNF324, CLTB, ZMYM6, PVT1, FGF4, CLEC4M, PPT2, DLG3, SLC24A1, IL15RA, GK, MYO9B, FUT3, INPP5D, OGT, ZNF606, ICAM2, CXCR3, JPH2,
MYOD1, HIF3A, RAPGEF4, BRF1, PRRG3, RPS6KA3, SERF2, NRL, CCN5, CRCT1, NADK, FOXP3, IFT46, GRP, PADI1, LRP1, HSPD1, PMVK, NEUROG1, SLC7A7, EXOC7, EXOSC4, KHNYN, C1orf216, DUSP14,
IL18BP, AQP6, FRMD4B, CCDC28B, ZNF574, PAX7, HAS1, ARRB1, HINT1, DOCK6, APOA4, SULT1A1, SARDH, SMAD5-AS1, FBXL18, CLCA2, CBLC, PLPPR3, RAB35, MYL6B, GRB10, FOXC2, ACHE, CRX, MYDGF,
RAF1, SPANXA1, BORCS6, TJAP1, RBPMS, SLC16A5, MYCN, ENO1, TELO2, SPTBN4, UPF1, MAU2, SLC35F2, CAMK2G, CBARP, NPAS2, KATNB1, BMP10, CUBN, ZNF821, GPR12, GRM8, CRMP1, FAM114A1, SCN1B,
OR7E24, CNOT3, DDX19A, CRHR1, CACNA1I, ADGRB3, PPIE, RANBP3, INTS5, ARMC2, GMPPA, C3orf52, PNN, SLC12A8, STAT5B, KRI1, NECAP1, MYCT1, CLN6, PEX11A, MYO1F, DUSP8, LAGE3, GSTZ1, PILRA,
PRKCZ, AGTR2, NCKAP1, TMEM94, IDH1, THOC1, LAMA2, CEMP1, KRT35, ASIC4, PTPRH, PON3, LRIT1, SOCS3, PARD6A, PIK3R2, RNF186, RAPGEF3, INHBA, NALF2, FZD5, TRMT1, STK38, ARL2BP, ELOVL2,
NDRG2, PRPF6, FYN, MAST2, ADAM8, MTMR1, MXD1, TTLL5, MRC2, TNFRSF13B, DTYMK, CUL2, EPB41L4A, HTATSF1, ATP5MC3, SLC19A1, HOXD3, FKBP8, CYBB, WNT4, TP53I13, THG1L, SLC25A51, TRPM3, TMEM140,
PHACTR4, IGFALS, NRIP2, RNF19A, PRDX1, KHK, GRAP2, LILRA3, NR5A2, SNX13, KIR2DL4, PNISR, CSF3, AGER, TRADD, UBE2M, PCSK5, PPP3CC, PDCD1, SIX2, EHD3, LIN7A, CPT1B, PPP1R37, CLEC11A,
MSL3, PQBP1, SLC39A14, CTDP1, ATRNL1, HP1BP3, ENDOU, PRRX2, DNASE2B, CACFD1, FAM53B, CARD10, PPP1R7, KBTBD11, NOP53, DUSP7, SNCG, AAAS, PIN1P1, TTC28, TCAP, LRP2BP, LPP, SCN5A, CDK10,
CDH11, MAG, AFP, PNPLA6, ODC1, SGSM2, SNX15, TLN2, BAG1, ST7, CCKBR, ZFYVE21, DCHS1, IL12A, HIP1R, SEC22B, BDH1, PAK4, TM6SF2, JAG2, FAM215A, POU5F1P3, TSC2, FBXO22, NT5M

Gene list: Hepatitis C infection_Hepatocyte_GSE2067
Study: GSE2067
Link: http://www.ncbi.nlm.nih.gov/geo/query/acc.cgi?acc=GSE2067
